Organism: Homo sapiens
Source: TransmiR v3, ChIP-seq

Level 1: binding at a predicted promoter (218):
hsa-mir-7-3, hsa-mir-4470, hsa-mir-3145, hsa-mir-335, hsa-mir-3648-2, hsa-mir-184, hsa-mir-7702, hsa-mir-4660, hsa-mir-379, hsa-mir-125b-1, hsa-mir-4642, hsa-mir-1305, hsa-mir-6849, hsa-mir-597, hsa-mir-3685, hsa-mir-4329, hsa-mir-3194, hsa-let-7a-2, hsa-mir-1226, hsa-mir-380, hsa-mir-6081, hsa-mir-9898, hsa-mir-6078, hsa-mir-649, hsa-mir-7107,
hsa-mir-4315-2, hsa-mir-299, hsa-mir-6863, hsa-mir-495, hsa-mir-3198-2, hsa-mir-3123, hsa-mir-4323, hsa-let-7c, hsa-mir-4259, hsa-mir-5590, hsa-mir-4637, hsa-mir-1469, hsa-mir-548b, hsa-mir-4776-2, hsa-mir-7156, hsa-mir-8087, hsa-mir-3918, hsa-mir-10397, hsa-mir-5692c-2, hsa-mir-5087, hsa-mir-606, hsa-mir-6868, hsa-mir-1234, hsa-mir-4451, hsa-mir-3688-2,
hsa-mir-1197, hsa-mir-30e, hsa-mir-1843, hsa-mir-4685, hsa-mir-8068, hsa-mir-2355, hsa-mir-492, hsa-mir-3155a, hsa-mir-4644, hsa-mir-10396a, hsa-mir-6842, hsa-mir-7845, hsa-mir-411, hsa-mir-329-1, hsa-mir-107, hsa-mir-6873, hsa-mir-3667, hsa-mir-939, hsa-mir-4797, hsa-mir-6529, hsa-mir-4472-2, hsa-mir-5586, hsa-mir-4693, hsa-mir-920, hsa-mir-6716,
hsa-mir-3605, hsa-mir-1243, hsa-mir-6080, hsa-mir-582, hsa-mir-3926-2, hsa-mir-5000, hsa-mir-24-1, hsa-mir-3188, hsa-mir-8082, hsa-mir-1539, hsa-mir-1208, hsa-mir-214, hsa-mir-548as, hsa-mir-99a, hsa-mir-100, hsa-mir-548f-5, hsa-mir-12125, hsa-mir-548u, hsa-mir-28, hsa-mir-3059, hsa-mir-30c-1, hsa-mir-670, hsa-mir-6132, hsa-mir-331, hsa-mir-588,
hsa-mir-548h-1, hsa-mir-4496, hsa-mir-466, hsa-mir-661, hsa-mir-3935, hsa-mir-4759, hsa-mir-3915, hsa-mir-4431, hsa-mir-1203, hsa-mir-5705, hsa-mir-629, hsa-mir-4731, hsa-mir-6130, hsa-mir-204, hsa-mir-3198-1, hsa-mir-567, hsa-mir-8084, hsa-mir-11400, hsa-mir-9718, hsa-mir-6124, hsa-mir-3672, hsa-mir-3617, hsa-mir-3121, hsa-mir-4770, hsa-mir-6790,
hsa-mir-3927, hsa-mir-4639, hsa-mir-758, hsa-mir-6872, hsa-mir-4665, hsa-mir-33b, hsa-mir-587, hsa-mir-4500, hsa-mir-3137, hsa-mir-329-2, hsa-mir-4739, hsa-mir-8053, hsa-mir-6737, hsa-mir-6745, hsa-mir-199a-2, hsa-mir-4511, hsa-mir-4484, hsa-mir-544b, hsa-mir-548ai, hsa-mir-4303, hsa-mir-4302, hsa-mir-7515, hsa-mir-6800, hsa-mir-494, hsa-mir-2278,
hsa-mir-4638, hsa-mir-548v, hsa-mir-3122, hsa-mir-4650-1, hsa-mir-1193, hsa-mir-543, hsa-mir-8078, hsa-mir-3929, hsa-mir-3668, hsa-mir-3622a, hsa-mir-151a, hsa-mir-129-2, hsa-mir-7158, hsa-mir-4696, hsa-mir-548ag-2, hsa-mir-4463, hsa-mir-3682, hsa-mir-591, hsa-mir-1285-2, hsa-mir-3913-1, hsa-mir-548s, hsa-mir-603, hsa-mir-302f, hsa-mir-12136, hsa-mir-4490,
hsa-mir-6828, hsa-mir-1258, hsa-mir-4670, hsa-mir-4522, hsa-mir-580, hsa-mir-6777, hsa-mir-27b, hsa-mir-1245b, hsa-mir-4708, hsa-mir-31, hsa-mir-10526, hsa-mir-1913, hsa-mir-614, hsa-mir-6885, hsa-mir-5688, hsa-mir-125b-2, hsa-mir-23b, hsa-mir-6876, hsa-mir-6776, hsa-mir-4487, hsa-mir-4778, hsa-mir-5188, hsa-mir-323a, hsa-mir-8485, hsa-mir-640,
hsa-mir-12116, hsa-mir-3650, hsa-let-7g, hsa-mir-3615, hsa-mir-4256, hsa-mir-4793, hsa-mir-7844, hsa-mir-139, hsa-mir-4528, hsa-mir-4289, hsa-mir-374c, hsa-mir-3135a, hsa-mir-3151, hsa-mir-568, hsa-mir-1269a, hsa-mir-3190, hsa-mir-4762, hsa-mir-548n

Level 2: binding at a promoter supported by high-throughput data (80):
hsa-mir-103a-2, hsa-mir-1248, hsa-mir-1273d, hsa-mir-128-1, hsa-mir-1291, hsa-mir-137, hsa-mir-148b, hsa-mir-194-1, hsa-mir-21, hsa-mir-215, hsa-mir-2467, hsa-mir-2682, hsa-mir-301a, hsa-mir-302a, hsa-mir-302b, hsa-mir-302c, hsa-mir-302d, hsa-mir-3152, hsa-mir-3162, hsa-mir-367, hsa-mir-3909, hsa-mir-3919, hsa-mir-3940, hsa-mir-4440, hsa-mir-4441,
hsa-mir-4479, hsa-mir-4485, hsa-mir-4486, hsa-mir-4517, hsa-mir-454, hsa-mir-4646, hsa-mir-4651, hsa-mir-4666a, hsa-mir-4680, hsa-mir-4691, hsa-mir-4745, hsa-mir-4748, hsa-mir-4750, hsa-mir-4779, hsa-mir-4796, hsa-mir-4800, hsa-mir-4999, hsa-mir-5009, hsa-mir-5088, hsa-mir-5094, hsa-mir-5187, hsa-mir-548aw, hsa-mir-548x, hsa-mir-5585, hsa-mir-5591,
hsa-mir-571, hsa-mir-612, hsa-mir-630, hsa-mir-638, hsa-mir-6514, hsa-mir-6515, hsa-mir-6719, hsa-mir-6749, hsa-mir-6750, hsa-mir-6751, hsa-mir-6762, hsa-mir-6791, hsa-mir-6793, hsa-mir-6797, hsa-mir-6799, hsa-mir-6801, hsa-mir-6802, hsa-mir-6803, hsa-mir-6804, hsa-mir-6816, hsa-mir-6851, hsa-mir-6861, hsa-mir-6866, hsa-mir-6871, hsa-mir-6878,
hsa-mir-7-1, hsa-mir-7113, hsa-mir-769, hsa-mir-7705, hsa-mir-937

Transcription factor: ISL1 (ISL LIM homeobox 1)
